microRNA set: GO0000139 golgi membrane
Species: Rattus norvegicus
Database: miEAA, miRWalk GO mature

microRNAs (6):
- rno-miR-29b-3p
- rno-miR-29c-3p
- rno-miR-29a-3p
- rno-miR-1-3p
- rno-miR-494-3p
- rno-miR-7a-5p
